mannosyl-oligosaccharide 1,2-alpha-mannosidase activity
Rattus norvegicus, Gene Ontology annotations

Catalysis of the hydrolysis of the terminal (1->2)-linked alpha-D-mannose residues in an oligo-mannose oligosaccharide.

Identifier: GO:0004571
Parent terms: is a mannosyl-oligosaccharide mannosidase activity
Aspect: molecular function
Evidence codes: IBA biological aspect of ancestor; IEA electronic annotation; ISO sequence orthology; ISS sequence or structural similarity

Genes annotated directly (7):
- Edem1 (ER degradation enhancing alpha-mannosidase like protein 1): enables, ISO
- Edem2 (ER degradation enhancing alpha-mannosidase like protein 2): enables, ISO
- Edem3 (ER degradation enhancing alpha-mannosidase like protein 3): enables, IEA; ISO
- Man1a1 (mannosidase, alpha, class 1A, member 1): enables, IEA; IBA; ISO
- Man1a2 (mannosidase, alpha, class 1A, member 2): enables, IEA; IBA
- Man1b1 (mannosidase, alpha, class 1B, member 1): enables, IEA; ISS; IBA; ISO
- Man1c1 (mannosidase, alpha, class 1C, member 1): enables, IEA

Shown not to apply (2):
- Edem1 : enables, ISO
- Edem2 : enables, ISO
